# cortisol biosynthetic pathway

Organism: Mus musculus
Source: Rat Genome Database Pathway Ontology annotations
Evidence codes: ISO sequence orthology; TAS traceable author statement

Those metabolic reactions involved in the synthesis of cortisol, a C21 glucocorticoid produced in the middle zone, the zona fasciculata, of the adrenal cortex from cholesterol as the precursor. It plays important roles in the metabolism of carbohydrates and other nutrients.

Genes annotated directly (10):
- Por (cytochrome p450 oxidoreductase): ISO PMID:17926129
- Cyp17a1 (cytochrome P450, family 17, subfamily a, polypeptide 1): ISO PMID:17926129
- Hsd3b1 (hydroxy-delta-5-steroid dehydrogenase, 3 beta- and steroid delta-isomerase 1): ISO PMID:15583024
- Cyp21a1 (cytochrome P450, family 21, subfamily a, polypeptide 1): TAS PMID:15583024
- Hsd3b2 (hydroxy-delta-5-steroid dehydrogenase, 3 beta- and steroid delta-isomerase 2): ISO PMID:15583024
- Fdxr (ferredoxin reductase): ISO PMID:18821018
- Fdx1 (ferredoxin 1): ISO PMID:18821018
- Cyp11a1 (cytochrome P450, family 11, subfamily a, polypeptide 1): ISO PMID:17926129
- Cyp11b1 (cytochrome P450, family 11, subfamily b, polypeptide 1): ISO PMID:15583024
- Star (steroidogenic acute regulatory protein): ISO PMID:18821018

Identifier: PW:0000774
Parent terms: is a glucocorticoid biosynthetic pathway
